Organism: Sus scrofa
Source: Gene Ontology annotations
Aspect: molecular function
Evidence codes: IEA electronic annotation

Genes annotated directly (1):
- PRMT6 (protein arginine methyltransferase 6): enables, IEA

GO term: histone H2AR3 methyltransferase activity
Catalysis of the reaction: S-adenosyl-L-methionine + (histone H2A)-arginine (position 3) = S-adenosyl-L-homocysteine + (histone H2A)-N-methyl-arginine (position 3). This reaction is the addition of a methyl group to the arginine residue at position 3 of histone H2A.
Identifier: GO:0070612
Synonyms: histone H2AR3 arginine methyltransferase activity; histone methylase activity (H2A-R3 specific); histone methyltransferase activity (H2A-R3 specific); histone-arginine N-methyltransferase activity (H2A-R3 specific); histone-H2AR3 methyltransferase activity
Parent terms: is a protein-arginine N-methyltransferase activity; is a histone H2A methyltransferase activity
